# generalized anxiety disorder

Organism: Rattus norvegicus
Source: Rat Genome Database disease ontology annotations
Evidence codes: ISO sequence orthology; ISS sequence or structural similarity

An anxiety disorder that is characterized by long-lasting anxiety that is not focused on any one object or situation.

Genes annotated directly (4):
- Zfp462 (zinc finger protein 462): ISS from MouseDO
- Slc6a4 (solute carrier family 6 member 4): treatment, ISO PMID:22907732
- Htr1b (5-hydroxytryptamine receptor 1B): sexual dimorphism, ISO PMID:28923721
- Gper1 (G protein-coupled estrogen receptor 1): severity, ISO PMID:27512921

Identifier: DOID:14320
Parent terms: is a anxiety disorder
